GO term: ACF complex
Species: Bos taurus
Database: Gene Ontology annotations
Description: An ISWI complex that contains an ATPase subunit of the ISWI family (SNF2H in mammals, Isw2 in S. cerevisiae), an ACF1 homolog, and generally no other subunits, though Xenopus is an exception with a third non-conserved subunit. ACF plays roles in regulation of RNA polymerase II transcription and in DNA replication and repair.
Identifier: GO:0016590
Synonyms: ATP-utilizing chromatin assembly and remodeling factor complex
Parent terms: is a ISWI-type complex
Aspect: cellular component
Evidence codes: IEA electronic annotation

Genes annotated directly (1):
- SMARCA5 (SWI/SNF related, matrix associated, actin dependent regulator of chromatin, subfamily a, member 5): part of, IEA
